# lysosomal membrane

Organism: Arabidopsis thaliana
Source: Gene Ontology annotations
Aspect: cellular component
Evidence codes: IBA biological aspect of ancestor; IEA electronic annotation; ISS sequence or structural similarity

The lipid bilayer surrounding the lysosome and separating its contents from the cell cytoplasm.

Genes annotated directly (1):
- FIP1: is active in, IBA

Genes annotated directly: located in, IEA (7):
- AT2G39170 (MEF2BNB-like protein)
- AT5G40670 (PQ-loop repeat family protein / transmembrane family protein)
- GUS1 (glucuronidase 1)
- AT5G64500 (Major facilitator superfamily protein)
- AT5G65687 (Major facilitator superfamily protein)
- GUS3 (glucuronidase 3)
- GUS2 (glucuronidase 2)

Genes annotated directly: located in, ISS; IEA (4):
- ARLA1A (ADP-ribosylation factor-like A1A)
- ARLA1B (ADP-ribosylation factor-like A1B)
- ARLA1C (ADP-ribosylation factor-like A1C)
- ARLA1D (ADP-ribosylation factor-like A1D)

Identifier: GO:0005765
Synonyms: lysosome membrane
Parent terms: is a lytic vacuole membrane; part of lysosome
